Organism: Rattus norvegicus
Source: Gene Ontology annotations
Aspect: biological process
Evidence codes: IBA biological aspect of ancestor; IEA electronic annotation; IEP expression pattern; IMP mutant phenotype; ISO sequence orthology; ISS sequence or structural similarity

Genes annotated directly (7):
- Kmt2a (lysine methyltransferase 2A): acts upstream of or within, ISO | involved in, IEA
- Ctcf (CCCTC-binding factor): acts upstream of or within, ISO | involved in, ISO
- Mbd2 (methyl-CpG binding domain protein 2): involved in, IEP PMID:20735989
- Mecp2 (methyl CpG binding protein 2): acts upstream of or within, ISO | involved in, IEP PMID:20735989; IMP PMID:20735989; IEA
- Zfp335 (zinc finger protein 335): involved in, ISS; IBA; ISO
- Mbd1 (methyl-CpG binding domain protein 1): involved in, IEP PMID:20735989
- Mbd3 (methyl-CpG binding domain protein 3): involved in, IEP PMID:20735989

Genes annotated directly: involved in, ISO (12):
Msl2, Nap1l2, Dnmt3b, Zcwpw1, Phb1, H3c1, H3c10, Rnf168, Mtf2, Ezhip, Hist1h3b, Cggbp1

Genes annotated directly: acts upstream of or within, ISO (10):
- Prdm14 (PR/SET domain 14)
- Zmpste24 (zinc metallopeptidase STE24)
- Mir127 (microRNA 127)
- Dppa2 (developmental pluripotency-associated 2)
- Asip (agouti signaling protein)
- Morc1 (MORC family CW-type zinc finger 1)
- Mir136 (microRNA 136)
- Slc39a13 (solute carrier family 39 member 13)
- Klf2 (KLF transcription factor 2)
- Kpna7 (karyopherin subunit alpha 7)

Genes annotated directly: involved in, IEA (8):
Kat8, Kdm1b, Kdm5a, Kmt2b, Sirt7, Tet1, Tet2, Tet3

Genes annotated directly: involved in, ISS; ISO (4):
- H1f8 (H1.8 linker histone)
- Rnf2 (ring finger protein 2)
- Rnf8 (ring finger protein 8)
- Sirt2 (sirtuin 2)

Genes annotated directly: involved in, IBA (4):
- Hdac3 (histone deacetylase 3)
- Hdac4 (histone deacetylase 4)
- Hdac5 (histone deacetylase 5)
- Mettl23 (methyltransferase 23, arginine)

Genes annotated directly: involved in, IEA; ISO (6):
Glmn Gpx1 Kmt2e Macroh2a1 Phf19 Tdg

Genes annotated directly: acts upstream of, ISO (5):
- Mir182 (microRNA 182)
- Mir29a (microRNA 29a)
- Mir29b-3 (microRNA mir-29b-3)
- Mir29b1 (microRNA 29b-1)
- Mir29b2 (microRNA 29b-2)

Further genes annotated to more specific terms (248):
Usp21, Sin3a, Smarca5, Hdac6, Mphosph8, Zfp42, H2az2l3, Ddx4, Ehmt2, Gsk3b, Hist1h2ai, Baz2b, H2ac20, App, H1f2, Rif1, Hat1, Ash2l, Axin1, Morc2, Epc1, LOC120093070, Mettl4, Wbp2, Tfap2c,
Tdrd1, Mael, Myocd, Spty2d1, H2ab2, Setdb1, Glyr1, Pcgf5, Bcl6, Ctr9, H2az1, Atf7ip, Zfp512b, Arid5b, Ndn, Samd7, Hist1h2ac, Daxx, Lhx2, Rb1, Pcid2, Pphln1-ps1, Noc2l, Ddb1, Cbx1,
Padi2, ENSRNOG00000062927, Efcc1, Cenpv, Arid4a, Eed, Gabrb3, C1h19orf84, H2ac4, Ubtf, Tnrc18, Hist1h2al1, H2ac10, Hdac8, Lmnb1, Rbbp5, Tdrd3, Fkbp6, Uhrf1, Spin1, Stpg4, Spen, Nr3c1, Cbx3, Tnp1,
Znfx1, Apobec1, Kat7, Trim37, Hist2h2aa2, Arb2a, Setmar, Gnas, LOC120096971, Hdac2, Mov10l1, Dnmt3c, Sgf29, Kmt5a, Hist1h2an, Mta1, H2az2l2, Gsk3a, Lbr, Alkbh1, H2aj, Dot1l, Rbm14, Egr1, Tle6,
Hist1h2af, Tp53, Mta2, Trip12, Mcrip1, Bend3, Uty, Apobec2, Dpy30, LOC102552474, Ogg1, Znhit1, Hist1h2ah, G2e3, Rbm15, Kmt5al1, Cdyl, Dcaf13, Jarid2, Arid4b, Piwil1, Trim28, H2az2l1, ENSRNOG00000063631, LOC120096627,
Cdan1, Fam47a, Dppa3l4, Tdrd9, Hells, H2ac18, Hmga2, Piwil4, Smchd1, Zfp512, Aicda, Wdr5, Pabpc1l, Prmt3, Ctcfl1, LOC120093163, LOC100910554, Pik3ca, Ythdc1, H2ac21, Alkbh4, Ehmt1, Ezh2, Zfp57, Dnmt3l,
H2ac23, Kmt2d, Spi1, Men1, Atrx, Bmi1, Mbd3l1, Suv39h2, Lmnb2, Smarcd1, Sirt1, Suz12, Dnmt1, Smarca4, H2ac1, Rsf1, Prmt7, Mettl3, Dnmt3a, H2ac25, H1f0, Crebzf, Lcor, Mycn, Rlim,
Smarcad1, Zdbf2, Bap1, Rrp8, Tasor, Usp7, Hemk2, Wt1, Atad2b, Hdac1l, Tasor2, Dicer1, Trim27, Ep300, Lmna, Piwil2, Rbm15b, Trmt112, Ubr5, Atf2, Smyd5, Atad2, Hnrnpk, Myc, Ncor2,
Bahd1, Pcgf3, L3mbtl1, Dppa3, Suv39h1, Brca1, Spocd1, Fam47e, Sphk2, Macroh2a2, H2ac12, Resf1, Ubr2, Baz2a, Brd7, Hmgb1, Chek1, Hils1, Hnrnpu, Dppa3l2, Phf2, LOC134486429, Hdac9, Padi6, Hdac1,
Ppm1d, Tex15, Sdr16c5, hist1h2ail2, Zfp445, Smarcb1, H2ax, Tdrd5, Cdkn1c, Prmt5, Ezh1, Vps72, Sirt6, Pphln1, Mis18a, Setdb2, Tdrd12, Kdm2a, Lrif1, Apex1, Cbx5, Wdhd1, H2az2

GO term: epigenetic regulation of gene expression
A process that modulates the frequency, rate or extent of gene expression through chromatin remodeling either by modifying higher order chromatin fiber structure, nucleosomal histones, or cytosine methylation of DNA. Once established, this regulation may be maintained over many cell divisions. It can also be heritable in the absence of the instigating signal.
Identifier: GO:0040029
Synonyms: regulation of gene expression, epigenetic
Parent terms: is a chromatin remodeling; is a regulation of gene expression
Child terms with annotated genes: sex-chromosome dosage compensation (23); epigenetic programming of gene expression (47); negative regulation of gene expression, epigenetic (191); positive regulation of gene expression, epigenetic (59)
